# SCLEROSING CHOLANGITIS, NEONATAL

Organism: Homo sapiens
Source: DisGeNET, all sources
Class: Disease or Syndrome

Score 0.3 or more (1):
DCDC2

Score 0.1 to 0.3 (1):
- KAAG1 (kidney associated DCDC2 antisense RNA 1)

Score below 0.1, mostly text-mined (37):
- CLDN1 (claudin 1)
- MIR155 (microRNA 155)
- BDNF (brain derived neurotrophic factor)
- CLDN7 (claudin 7)
- CRK (CRK proto-oncogene, adaptor protein)
- MAPK14 (mitogen-activated protein kinase 14)
- DUSP6 (dual specificity phosphatase 6)
- ENO2 (enolase 2)
- EPO (erythropoietin)
- FGF2 (fibroblast growth factor 2)
- GFAP (glial fibrillary acidic protein)
- IL1B (interleukin 1 beta)
- IL18 (interleukin 18)
- MCAM (melanoma cell adhesion molecule)
- MYCL (MYCL proto-oncogene, bHLH transcription factor)
- FURIN (furin, paired basic amino acid cleaving enzyme)
- PAX6 (paired box 6)
- MAPK1 (mitogen-activated protein kinase 1)
- PTPRC (protein tyrosine phosphatase receptor type C)
- CXCL12 (C-X-C motif chemokine ligand 12)
- SOX1 (SRY-box transcription factor 1)
- TH (tyrosine hydroxylase)
- VIM (vimentin)
- AIMP2 (aminoacyl tRNA synthetase complex interacting multifunctional protein 2)
- NOG (noggin)
- MSC (musculin)
- GPR55 (G protein-coupled receptor 55)
- GRAP2 (GRB2 related adaptor protein 2)
- NUP153 (nucleoporin 153)
- AHSA1 (activator of HSP90 ATPase activity 1)
- CCR9 (C-C motif chemokine receptor 9)
- RNF19A (ring finger protein 19A, RBR E3 ubiquitin protein ligase)
- POLDIP2 (DNA polymerase delta interacting protein 2)
- ACAD8 (acyl-CoA dehydrogenase family member 8)
- FOXP3 (forkhead box P3)
- MIR21 (microRNA 21)
- GMNC (geminin coiled-coil domain containing)

UMLS: C4479344
